Organism: Homo sapiens
Source: MSigDB 2026.2.Hs, Human Phenotype Ontology

Members (24):
- APRT (adenine phosphoribosyltransferase)
- BRCA2 (BRCA2 DNA repair associated)
- CD81 (CD81 molecule)
- CLDN16 (claudin 16)
- COL4A3 (collagen type IV alpha 3 chain)
- COL4A4 (collagen type IV alpha 4 chain)
- COL4A5 (collagen type IV alpha 5 chain)
- COL6A1 (collagen type VI alpha 1 chain)
- CTR9 (CTR9 component of Paf1/RNA polymerase II complex)
- DIS3L2 (DIS3 like 3'-5' exoribonuclease 2)
- F8 (coagulation factor VIII)
- GP1BA (glycoprotein Ib platelet subunit alpha)
- GP1BB (glycoprotein Ib platelet subunit beta)
- GP9 (glycoprotein IX platelet)
- GPC3 (glypican 3)
- H19 (H19 imprinted maternally expressed transcript)
- HPRT1 (hypoxanthine phosphoribosyltransferase 1)
- ITGA2B (integrin subunit alpha 2b)
- ITGB3 (integrin subunit beta 3)
- POU6F2 (POU class 6 homeobox 2)
- REST (RE1 silencing transcription factor)
- TRIM28 (tripartite motif containing 28)
- TRIP13 (thyroid hormone receptor interactor 13)
- WT1 (WT1 transcription factor)

Gene list: HP_MACROSCOPIC_HEMATURIA
Macroscopic hematuria. Hematuria that is visible upon inspection of the urine. [https://orcid.org/0009-0006-4530-3154]
Exact source: HP:0012587
